Phenotype: porphyrin-containing compound metabolic process
Species: Danio rerio
Database: ZFIN single-gene phenotypes, by affected structure or process
Description: The chemical reactions and pathways involving any member of a large group of derivatives or analogs of porphyrin. Porphyrins consists of a ring of four pyrrole nuclei linked each to the next at their alpha positions through a methine group.
Identifier: GO:0006778
Parent terms: is a tetrapyrrole metabolic process
Child terms with annotated genes: porphyrin-containing compound biosynthetic process (11); heme metabolic process (11)
Aspect: biological process

Genes whose perturbation gives this phenotype (1):
- urod (uroporphyrinogen decarboxylase): (disrupted) urod<tp61/tp61> ZDB-PUB-981208-38

Further genes annotated to more specific terms (11):
isca1, iba57, tert, tmem14ca, fech, akap10, clb, slc22a5, slc25a39, abcb10, gata1a
